Organism: Homo sapiens
Source: Harmonizome dataset DepMap CRISPR Gene Dependency
Set type: cell line
Association: gene-cell line associations by sensitivity of cell line to gene knockdown
Measurement: relative cell proliferation

Genes (1087):
VPREB3, GPR108, JAG2, CD74, TCL1A, PCOLCE, L1CAM, IFI27, MGST1, YWHAH, BLNK, RBP5, CYP4V2, GAMT, BTK, NIPSNAP1, RCOR3, SLC24A4, OR52B2, FOXH1, STAM2, FGF6, LMF2, ZNF460, CNNM2,
MDH1B, SPIB, BRCC3, APH1B, AAMDC, PBK, PILRA, RIPK2, OR52M1, CBR4, KLHL17, ELAC1, SFRP1, CA3, HHEX, PNCK, ANKRD26, FCHSD2, CRIP1, LGI4, ALKBH2, LRRC75B, CYP46A1, RNF138, PRRG2,
PRDX6, CHST2, PANX1, SLC25A15, CLPSL2, CHADL, ERN2, TMEM213, TEX22, CDK5, PDCD10, BEGAIN, CCL19, CHGA, CRYZ, RNPEP, VTA1, KCTD2, RIN3, DSG3, DENND6B, LRPAP1, WASHC4, SERTAD2, POFUT3,
SLC2A6, ATP2B3, CREBZF, TOR3A, ATF5, IFI30, YOD1, SCT, TLNRD1, GABARAPL1, IZUMO4, PCNX1, DACT2, NHLRC4, SHISA7, FNDC1, TMEM177, CA2, ISOC2, PTPRH, HES6, EPN1, TAS2R3, RNF7, RTN4RL2,
STH, TMEM190, TMEM233, CNTF, TMEM187, RTP1, METTL26, PKIA, IDH3G, S1PR4, TNFSF4, B4GALNT4, TMEM204, NEMP1, PTPN18, EXD3, SORCS1, GCLM, FKBP15, DEPDC5, BGN, ZNF524, IDH2, ADSS1, FBXL5,
MNMIP1, HDDC3, CHMP4C, ASB10, G6PC3, PDE7A, RBFOX3, TMEM238, RERE, KCNAB2, GPBAR1, MTFR1L, RELB, C6orf47, C22orf15, ANKLE1, VEGFB, C2CD4A, EPSTI1, ZFP92, HRC, RUNX3, SERPINE2, ITM2C, SPI1,
ZNF385A, AMBP, LCN8, UFSP1, MCHR1, PVRIG, PTPRCAP, SPOCD1, PLXNA2, ZNF771, ZNF24, RCCD1, TBC1D22A, CXXC4, PRR12, SARAF, NFKB2, CD79B, PPP5C, KLHL34, SFXN2, H4C16, TTLL1, RNF175, METTL25B,
KLHL21, TSLIG3C, IFT27, LCP1, CNBP, CKLF, MADCAM1, IL9R, LACRT, SH3TC2, PUS1, RELL2, KCNK18, TRPT1, TPBGL, LURAP1, TMEM205, SLC51A, P2RX3, SFRP2, TRIM50, SKIC3, GALNT1, DPEP2, TNNI2,
MAFF, KLHL2, FLOT1, MAGEF1, ZFYVE26, TP53I11, MICALL1, ZBTB25, PLXNB3, ABCB8, PRSS33, ARRDC1, SULT1A2, MPND, RBBP8NL, RAC2, CREG1, HECTD3, MIOX, TMEM237, LASP1, LANCL1, RAB3A, LRP8, GPR35,
TEKTIP1, MBLAC1, KCNC3, SLC36A2, TREX2, MPZL1, SMIM1, KIAA1328, SYCE1, ATN1, GBGT1, P2RY6, FAM76A, IFNLR1, ZNF70, CNFN, KHDC1, LGALS3BP, ZBTB1, CRELD2, TNR, RBPMS, JSRP1, TRAPPC14, ALPG,
LYN, SLC44A1, ANKDD1A, C1orf116, SND1, KRTAP5-9, CA1, SMAD7, EBF1, ZCCHC17, SIGMAR1, SLC6A12, ANKRD39, PCTP, SIGLEC15, TMEM150A, GZMM, LXN, MOGAT2, KLHL35, MUC7, ELSPBP1, CDC50A, TBC1D13, OR5D14,
COMMD8, NRARP, CRYGA, KLKB1, RAB5IF, PPP4R4, ZNF10, QPCTL, P3H1, PAPOLA, KMT2E, PDXK, TRMT44, UBAP2, MAPK11, CLIC2, PEX11A, BICRAL, FBXO46, GATD1, CLEC12A, ZSCAN18, CYP2C19, FCHO1, DNAJB1,
OR2AE1, NFKB1, GFAP, TAOK1, REXO4, ACACB, STMN1, TTC7B, PGBD2, XRRA1, ATP9B, DBNL, SCN4B, GPS2, PRG3, IKZF3, PSMD9, ADCY9, PDGFRB, LDLRAP1, TMUB2, TLDC2, CCDC22, IRF4, SPOCK2,
COMMD2, ZAP70, CASP10, PNOC, ADAM9, VMAC, OR2G6, PYROXD2, KCNT1, ZFAND1, SELENOS, PPP6R2, CAPN14, AIF1L, CAMK1G, NAGPA, DNAJB8, TGFB1I1, CD79A, CLEC4D, SLC27A3, IKZF1, H2BC7, JPH2, DEF8,
ZNF232, SAP25, TGOLN2, TSPAN31, UNC13B, IWS1, KDM7A, ZNF703, GPR6, PLXNA3, B4GALT6, TMEM278, TMEM94, PRND, TMT1B, C1QB, SNX10, RIPK4, RAB21, MMP25, PPFIA3, ZBTB45, BMERB1, ACCSL, GRAMD2A,
AHDC1, PNPLA5, CMKLR1, MACROD1, CPNE2, P2RY11, CSPP1, MBD2, REEP6, TMEM14C, TTC23, LRRC24, ZNF548, C3orf70, IKBKB, NGLY1, IGFN1, CREB3, SPTBN4, GP9, LORICRIN, EEF1AKMT3, MYLK2, CHST7, H4C1,
FER, PNPLA2, FA2H, OR5B2, PGRMC2, IL20, SPMIP4, EGR4, ZSCAN22, SLC2A8, ATF7, CFAP418, XKR4, SLC22A5, TMEM64, CYP27B1, TEX15, PODXL2, DAGLB, REST, NOXA1, CCDC92, RHO, TMEM223, TCEA3,
SUMO1, CCNYL1, SMARCD2, PPDPF, B3GNT6, FITM1, TMEM127, MECP2, CTIF, LAPTM4A, INAFM1, ELL3, SIRT5, TSPAN9, CRYGN, GLT6D1, CHPF, GJB4, FSCN2, EPS8L2, GRINA, CTNNBIP1, OR8J3, SSR4, VPS8,
ANKRD22, TKTL2, FAM168B, H4C2, PXMP2, DNAJA2, ST3GAL3, SGIP1, KCNK9, FUT2, ARHGAP12, CCDC87, C2orf69, UGT3A2, SURF1, RASGRP2, PKNOX1, DERL3, TNNI3, CNPY4, FCRL3, CSKMT, B3GNT3, CHRNG, WRNIP1,
RAB40B, DENND11, GPR173, DBNDD1, CCDC190, STYK1, CIROZ, JUND, NKX2-5, BTG2, ITGA8, C15orf62, KLC3, ACADS, MAGEA1, CYS1, IFFO2, SLC25A44, AKR7A2, SELPLG, SLC27A5, UQCC5, SYK, HSF5, SLC25A11,
LRP10, GLO1, ZNF500, CCL4, XPO6, BBLN, C8orf33, NCKAP1L, CST6, FOXJ2, LKAAEAR1, DNAJC1, SHARPIN, LRRC51, UNC119, CNNM4, CDH12, ERF, GPSM3, ARMC12, SYNGR4, RAB26, COMMD7, COMMD9, MUTYH,
ZC3HAV1, DSTYK, C4orf46, ARHGAP30, TMEM120B, HES4, TSTD1, SUPT7L, DERA, SLC2A9, MUS81, CNGB3, WASHC5, WNT4, SLC25A1, SYNGR1, COMMD10, PCGF2, ASB16, TBX6, MAP3K12, COL6A2, IRF2BPL, CLEC2A, C3orf52,
LMTK1, ORM2, CFAP70, CALY, PROX2, WEE2, PPP1R16A, DIO1, B3GNT1, SAAL1, ZFAND2B, PAQR3, RBM23, H3C1, CBX5, RNF150, OGA, NPR2, ATP10B, ZNF3, NAPRT, CIMIP5, GBA1, USF1, NUP210L,
ELOA, SLC37A3, TCTN1, CCDC85B, GAPVD1, ZNF398, HCAR2, OTOP2, ETFDH, SPART, DIAPH2, OR2S2, CTBP1, MYB, AGAP1, OR9G4, DHDH, MARCHF9, ATP5IF1, TNFAIP6, ALAS1, H3C12, L3MBTL2, AFAP1L1, RABGAP1L,
RASAL1, ZNF580, SNORC, FANCA, DGKI, CDHR1, AGRN, C11orf16, KRIT1, BOLL, ALDH18A1, CEND1, CNOT11, TMEM176B, SH3GL1, AVPR1B, NKX6-3, UBALD1, LIPJ, MYO5B, NPRL2, FAM193B, PYM1, COQ10A, WFDC3,
CDKN1B, PLPPR2, CCN5, SLC12A4, RPE65, TMCC2, SNAP29, GBP3, BEND3, SRRD, STX12, CD276, CASS4, IQCF1, APAF1, PPP1R1A, TCP10L, LRRC74A, GDAP1, GLI4, CT47B1, SULT1B1, HIRIP3, SCARB2, PRDM12,
ATMIN, RIN1, CEACAM19, KAT2A, MEMO1, FAAP20, CHKB, RHBDL1, TCTN3, REEP5, CSTPP1, SPMIP6, LY86, CNTFR, FCER1G, RABL2B, SCARB1, MCRIP2, ITGA11, H1-10, ADM5, MIF, NET1, HAPLN4, VPS37B,
SLC43A2, YWHAG, ZNF692, MDH1, TSLIG3A, STX2, ZNF787, BORCS8, SRGAP3, PAX2, DERL1, SMAGP, KCNK15, SFTPB, PNPLA7, TMEM179B, NRG2, SNX33, SLC16A13, SH3BP2, FUT5, TRIM28, ZNF853, RNF41, ZNF592,
LTAP1, VAV1, CENPX, NTN5, ASPG, IRX6, C2CD4D, PLAC8L1, ZNF142, EML2, MATN1, MT1X, DCTPP1, ZBTB3, SDHAF1, TNF, FDX1, FAM149B1, THAP4, MESD, C1QTNF4, CXCL8, COMMD3, STAC3, CIMAP1B,
SULF1, HBS1L, H2BC18, STIMATE, STRA8, MSRB2, HEPH, PRR35, ABHD17A, RCOR1, TPRA1, NR0B1, DRD4, BCL2L14, HSP90AA1, FOXK1, KRTAP12-2, CAMKMT, TOMM40L, NNAT, EHMT1, UQCC3, ATP6V0E1, OR9Q2, IL3,
PEF1, SERINC4, SLC4A2, TMEM240, POLL, ZNF503, THBS3, ASPH, PPP2R3A, PHF24, LIPF, MAP9, NOXO1, ZNF417, IL18BP, CCNL2, PUS3, SMIM22, MROH2B, FSD2, DBP, CRYGD, CIRBP, MORN4, FAHD2A,
CAMKK2, MFRP, PNKD, CNN1, JPH4, IQCK, MINDY1, FADS6, DUSP12, WASHC3, ACOXL, ARAP1, RNF39, WDR83OS, AHNAK2, ASB18, ASF1B, TMEM69, CYBA, TPGS1, MLX, TSHR, PLA2G3, LRRC15, AGBL3,
EIF4EBP2, TMEM230, TMEM250, BRMS1, ZBED4, UBR7, TTYH1, SETD9, GADD45GIP1, ANKRD65, SCGB1D4, COX19, SPOCK1, LCN6, CCL3, LDLRAD2, BMP3, LNX1, SH3RF2, VPS36, SCAF1, SSNA1, ZNF444, TGFBRAP1, RCAN1,
ODF4, YY1AP1, DRD1, PNPLA3, GDF1, SKIC2, SLC26A8, ISG15, CCDC88B, FBXO11, SHMT2, FN3KRP, LAPTM5, EMX1, RAB37, LAIR2, MZF1, ESRP2, CHODL, C2CD4C, SMARCD1, SFRP4, THAP6, C16orf86, LMNTD2,
TSC22D3, LRIG2, SLC25A23, VAMP2, GPR137, FGF19, PARP16, CNOT8, RHBDF2, H1-5, XKR7, CSMD3, FAM131A, OCSTAMP, GSK3A, KLHL27, PLIN1, OR6C3, TMEM208, MYO1B, LAIR1, LAGE3, RNF223, CWC27, HNRNPD,
DESI1, AUP1, TIMM17B, KCNJ2, PLEKHO2, MIB2, ARSA, AOC2, TSPAN1, KIAA0930, VAMP7, PLEKHN1, FKBP2, ORC2, KHK, ATP6V1G2, ENPP1, MARCHF6, ATG2A, CDC34, PPP1R27, FANCM, DBI, GABBR1, B3GNT4,
AAAS, CABP7, H1-2, YIPF2, RRP36, FANCL, RNASE10, PRKX, RSPH6A, DCUN1D4, ATP23, ART1, CLSTN1, SS18, APRT, LILRB5, AGBL5, NABP2, ATF7IP, C17orf75, RMI2, BAD, EXOC3L1, HPX, LRRC10B,
SDC3, MANSC4, TADA2B, SSC5D, TRPC1, ARHGEF16, PTRH1, COX8C, STK11, WDR87, KRT86, DIO3, SLC6A8, LRFN4, TRPC4, AMER3, TRAP1, PDE2A, DHRS4L2, RSPRY1, C17orf58, SCARA3, CAST, CRTAC1, FOXRED2,
ACSL1, NMRK2, SCAMP5, LAMB4, NME8, EXO1, ACER3, APOC2, PFKL, GSTA4, TMEM141, REXO2, H2AJ, LGALS2, SYCE2, METTL21A, MBOAT7, KLHL10, ANK2, HORMAD2, RPL41, TRPM8, COQ8A, PRDX5, PCNX3,
INHBE, SRM, FNIP2, C3AR1, ZEB2, CCL27, HPD, MAIP1, SLC19A1, FNDC10, CLSTN3, LRRC34, IL6R, PLBD1, UNC13D, RNF207, SLCO2B1, PRMT2, SPATA21, HTR6, EPN3, H2BC10, PKP3, SCRT1, VKORC1,
TEC, RING1, NDUFV3, GALK1, TADA1, PRXL2A, OBI1, P4HB, CPT1B, RBM15, SRRM2, BCL11B, APOLD1, SGSM1, GRID2, RAB43, SNX22, CCSAP, CFAP299, ENTPD1, TPD52L2, HNRNPA0, NLRP9, RAB33B, MELK,
B4GALNT3, CASTOR2, SERHL2, ELOF1, ZNF214, MFSD6L, MCRIP1, S100Z, PHLDA2, PAGR1, APBB1IP, FUCA1, ZSCAN20, RAP2A, MRPS28, F8, EMC6, EFCAB12, SMDT1, DRC10, TRAPPC6A, SLC22A4, ZNF789, ARHGEF19, TSPYL2,
BLOC1S4, TOR2A, OMP, PRG4, MATK, CDC25C, LCN2, ANKRD35, RAB2B, THRAP3, EGR1, FAM219A, PRAP1, GGT6, SYT13, MBNL1, OR14C36, HIBADH, HGH1, COMMD5, RCC2, CLEC17A, ZNF581, PTEN, FLNB,
TMEM9B, MEF2D, TMEM235, DENND10, CLEC4E, NRP1, GALT, ABR, ZBTB6, LRRC23, CCR8, SLC7A5

Gene set: MAVER1
Mantle Cell Lymphoma cell line (Cancer Dependency Map)
Link: https://depmap.org/portal/cell_line/ACH-002485
